middle lobe syndrome
Rattus norvegicus, Rat Genome Database disease ontology annotations

A lung disease that is defined as a recurrent or chronic collapse of the right middle lobe, right upper lobe or lingula of the lung. It is caused by endobronchial tumour, granulomatous infections, lymphadenopathy, foreign bodies, endobronchial silicotic nodules, inspissated mucus associated with cystic fibrosis or inflammation as a result of an infection.

Identifier: DOID:2810
Synonyms: Brock's syndrome; Brocks Syndrome; Brock Syndrome; middle lobe syndromes
Parent terms: is a syndrome; is a lung disease; is a Pulmonary Atelectasis
Evidence codes: ISO sequence orthology

Genes annotated directly (1):
- Sall1 (spalt-like transcription factor 1): ISO PMID:11102974; ISO PMID:16088922
